Golgi apparatus
Candidozyma auris, Gene Ontology annotations

A membrane-bound cytoplasmic organelle of the endomembrane system that further processes the core oligosaccharides (e.g. N-glycans) added to proteins in the endoplasmic reticulum and packages them into membrane-bound vesicles. The Golgi apparatus operates at the intersection of the secretory, lysosomal, and endocytic pathways.

Identifier: GO:0005794
Synonyms: Golgi complex
Parent terms: is a intracellular membrane-bounded organelle; part of cytoplasm; part of endomembrane system
Child terms with annotated genes: Golgi membrane (10); cis-Golgi network (6); COG complex (3); COPI vesicle coat (4); clathrin coat of trans-Golgi network vesicle (4); Golgi apparatus subcompartment (4)
Aspect: cellular component
Evidence codes: IEA electronic annotation

Genes annotated directly: located in, IEA (18):
B9J08_000132, B9J08_000627, B9J08_000912, B9J08_000963, B9J08_001323, B9J08_001916, B9J08_002123, B9J08_002206, B9J08_002371, B9J08_002597, B9J08_003093, B9J08_003310, B9J08_003459, B9J08_004549, B9J08_004602, B9J08_005282, FKS1, SLY41

Further genes annotated to more specific terms (24):
CJI97_003250 CJI97_005301 CJI97_004765 B9J08_001608 CJI97_000959 CJI97_003141 B9J08_003776 CJI97_001724 B9J08_005095 CJI97_001576 B9J08_001907 B9J08_001586 B9J08_001804 B9J08_003069 CJI97_004963 B9J08_003885 CJI97_004897 CJI97_003609 CJI97_004848 B9J08_000473 B9J08_003473 CJI97_002563 CJI97_001286 B9J08_000756
